Organism: Schizosaccharomyces pombe
Source: PomBase single-locus phenotype annotations

Genes whose perturbation gives this phenotype (2):
- dcr1 (dicer): dcr1delta (deletion, microscopy) PMID:25543137
- ump1 (proteasome maturation factor Ump1): ump1-ts (partial_amino_acid_deletion, Not assayed or wild type, microscopy) PMID:39473973

Phenotype: increased cellular protein aggregate level during cellular response to heat
A cell phenotype observed in the vegetative growth phase of the life cycle in which the amount of protein present as aggregates of misfolded protein is greater than normal during a cellular response to heat.
Identifier: FYPO:0004808
Synonyms: increased cellular protein aggregate level during cellular response to heat during vegetative growth
Parent terms: is a increased protein level during cellular response to heat; is a increased cellular protein aggregate level
